# negative regulation of cell cycle (GO:0045786)

Organism: Caenorhabditis elegans
Source: WormEnrichr library Coexpression Predicted GO Biological Process 2018
Set type: genes predicted for the term from their co-expression with genes already linked to it

Genes (68):
mcm-4, rcor-1, fcd-2, ctf-4, icp-1, egl-27, daz-1, lin-13, ung-1, mut-16, lem-3, spr-5, apc-1, T26A8.4, cup-14, scc-1, cfp-1, kin-4, C32D5.11, spr-4, zen-4, nra-1, gon-4, him-1, mep-1,
tlk-1, ergo-1, smgl-2, clpf-1, lin-65, emb-5, R05D3.8, isw-1, drsh-1, lin-54, wee-1.3, cul-2, Y49A3A.3, lin-35, efl-1, cdk-5, mcm-7, xpo-1, pigt-1, hcf-1, ani-1, pola-1, smc-4, npr-14, ddx-17,
ced-9, gla-3, aap-1, pqe-1, cdt-2, mcm-10, hsr-9, capg-1, mdt-17, kin-18, asd-1, hcp-4, dpy-28, atg-7, tlf-1, xpf-1, lex-1, smk-1
